Organism: Homo sapiens
Source: Harmonizome
Chemical-gene interactions curated from literature

## bathophenanthroline disulfonic acid
Genes: BCL2, CASP3, LCN2, SLC11A2

## furfuryl alcohol
A member of the class of furans bearing a hydroxymethyl substituent at the 2-position. (Chemical Entities of Biological Interest Ontology, CHEBI_207496)
Genes: IFNG, IL4, IL5

## 1-amino-4-(3-(4,6-dichloro(1,3,5)triazine-2-ylamino)phenylamino)-9,10-dioxo-9,10-dihydroanthracene-2-sulfonate
Genes: P2RX2

## 7,7'-dimethoxy-(4,4'-bi-1,3-benzodioxole)-5,5'-dicarboxylic acid dimethyl ester
Genes: CASP3, CASP8, CASP9, JAK1, STAT2, TNF

## phenylalanyl-prolyl-arginine methyl chloride
Genes: F2

## beta-thujone
Genes: GABRA1, GABRB2, GABRG2

## Prime and Bond NT
Genes: PTGS2

## 3,5-dicaffeoylquinic acid methyl ester
Genes: CASP3, CAT, MAPK1, MAPK3, NFKBIA

## 1-(1-(4-fluorophenyl)ethyl)-3-((3-methoxy-4-(4-methyl-1H-imidazol-1-yl)phenyl)methylene)-2-piperidinone
Genes: DHCR24

## alpha helical corticotropin-releasing hormone
Genes: FOS, GAD1, LHB

## N-acetyl glycine cysteine amide
Genes: MAPK1, MAPK3

## N-2-(4-bromophenyl) ethyl caffeamide
Genes: MMP9, RELA, TNF

## 5,6-dimethoxy-3-methyl-N-phenyl-N-(3-(piperidin-1-yl)propyl)benzofuran-2-carboxamide
Genes: SIGMAR1, STAR, VDAC2

## 5,6-dichloro-1-beta-D-ribofuranosylbenzimidazole-3',5'-monophosphorothioate
Genes: IKZF1, VASP

## 4-hydroxyretinoic acid
A retinoid that consists of all-trans-retinoic acid bearing a hydroxy substituent at position 4 on the cyclohexenyl ring. (Chemical Entities of Biological Interest Ontology, CHEBI_63795)
Genes: CYP26A1

## N-benzyl-N-methyl-2-(7-methyl-8-oxo-2-phenyl-7,8-dihydro-9H-purin-9-yl)acetamide
Genes: TSPO

## corosolic acid
A triterpenoid that has formula C30H48O4. (Chemical Entities of Biological Interest Ontology, CHEBI_67895)
Genes: CTNNB1

## 4-tosylcyclonovobiocic acid
Genes: HSP90B1, HSPA5, PTGES3

## Phenylphosphonothioic Acid, 2-Ethyl 2-(4-Nitrophenyl) Ester
Genes: AR, ESR1, ESR2, NR1I2

## 2-tert-butyl-4-quinone
Genes: AKR1B10

## cholesterol-3-beta,5-alpha, 6-beta-triol
Genes: NOS3, PTGS2

## benzylphosphonic acid
Genes: POMC, STAR

## 4-((3,4-(methylenedioxy)benzyl)amino)-6-methoxyquinazoline
Genes: AGT, EDN1, TRPC6

## methionine selenoxide
Genes: CTH, GPX1

## pyrimidine
The parent compound of the pyrimidines; a diazine having the two nitrogens at the 1- and 3-positions. (Chemical Entities of Biological Interest Ontology, CHEBI_16898)
Genes: AKR1C1, UPP1

## 5-methoxy-1-methyl-2-(n-propylamino)tetralin
Genes: DRD2, DRD3

## 2-methyl-4-isothiazolin-3-one
Genes: PTK2

## diethylstilbestrol monophosphate
Genes: AFP

## nicotinamide-beta-riboside
Genes: NQO2

## ethyl-3-(4'-geranyloxy-3'-methoxyphenyl)-2-propenoate
Genes: CRYZ, NOS2


Collection: CTD Gene-Chemical Interactions
